Organism: Mus musculus
Source: MSigDB 2026.2.Mm, GO molecular function

Members (16):
Alkbh1, Apex1, Apex2, Aplf, Hmga1, Hmga2, Neil1, Neil2, Neil3, Nthl1, Ogg1, Polb, Rps3, Tatdn3, Xrcc5, Xrcc6

Gene set: GOMF_DNA_APURINIC_OR_APYRIMIDINIC_SITE_ENDONUCLEASE_ACTIVITY
DNA-(apurinic or apyrimidinic site) endonuclease activity
Exact source: GO:0003906
